GO term: phosphomannomutase activity
Species: Xenopus tropicalis
Database: Gene Ontology annotations
Description: Catalysis of the reaction: alpha-D-mannose 1-phosphate = D-mannose 6-phosphate.
Identifier: GO:0004615
Parent terms: is a intramolecular phosphotransferase activity
Aspect: molecular function
Evidence codes: IBA biological aspect of ancestor; IEA electronic annotation

Genes annotated directly (2):
- pmm1 (phosphomannomutase 1): enables, IEA; IBA
- pmm2 (phosphomannomutase 2): enables, IEA; IBA
